Regulator (lncRNA or gene): LINC00691 (long independently transcribed non-coding RNA 691)
Species: Homo sapiens
Database: LncTarD

Positively regulated targets (1):
- LIN28A (lin-28 RNA binding posttranscriptional regulator A): Gastric cancer, transcriptional regulation, cell proliferation(+);cell invasion(+);JAK/STAT signaling pathway; PMID 32330554
